# regulation of ARF protein signal transduction

Organism: Candida albicans SC5314
Source: Gene Ontology annotations
Aspect: biological process
Evidence codes: IEA electronic annotation

Any process that modulates the frequency, rate or extent of ARF protein signal transduction.

Genes annotated directly (3):
- CAALFM_C703480WA (Arf family guanine nucleotide exchange factor): acts upstream of or within, IEA
- GEA2 (Arf family guanine nucleotide exchange factor): acts upstream of or within, IEA
- SEC7 (Arf family guanine nucleotide exchange factor): acts upstream of or within, IEA

Identifier: GO:0032012
Parent terms: is a regulation of small GTPase mediated signal transduction
Regulates: regulates ARF protein signal transduction
